Organism: Homo sapiens
Source: miEAA, NPInter precursor

microRNAs (3):
hsa-mir-107, hsa-mir-6838, hsa-mir-122

microRNA set: BIRC6
